Organism: Mus musculus
Source: Gene Ontology annotations
Aspect: biological process
Evidence codes: IMP mutant phenotype

Genes annotated directly (1):
- Ramp3 (receptor (calcitonin) activity modifying protein 3): involved in, IMP PMID:23674134

GO term: G protein-coupled receptor signaling pathway involved in heart process
An G protein-coupled receptor signaling pathway which contributes to a circulatory system process carried out by the heart.
Identifier: GO:0086103
Synonyms: G-protein coupled receptor signaling pathway involved in heart process; G-protein coupled receptor signalling pathway involved in heart process; GPCR signaling pathway involved in cardiac process; GPCR signaling pathway involved in heart process
Parent terms: is a G protein-coupled receptor signaling pathway; part of heart process
